Organism: Macaca mulatta
Source: Gene Ontology annotations
Aspect: biological process
Evidence codes: IEA electronic annotation

Genes annotated directly: involved in, IEA (4):
- DSG2 (desmoglein 2)
- ACVRL1 (activin A receptor like type 1)
- JAG1 (jagged canonical Notch ligand 1)
- ZEB1 (zinc finger E-box binding homeobox 1)

Further genes annotated to more specific terms (3):
FOXJ2, S1PR3, VEGFA

GO term: negative regulation of endothelial cell differentiation
Any process that stops, prevents, or reduces the frequency, rate or extent of endothelial cell differentiation.
Identifier: GO:0045602
Synonyms: down regulation of endothelial cell differentiation; down-regulation of endothelial cell differentiation; downregulation of endothelial cell differentiation
Parent terms: is a negative regulation of epithelial cell differentiation; is a regulation of endothelial cell differentiation
Regulates: negatively regulates endothelial cell differentiation
Child terms with annotated genes: negative regulation of blood vessel endothelial cell differentiation (1); negative regulation of endothelial cell development (2)
